Organism: Homo sapiens
Source: Enrichr library Rare Diseases AutoRIF Gene Lists
Set type: genes associated with a disease
Resource: https://amp.pharm.mssm.edu/geneshot/

Genes (138):
- ABO (ABO, alpha 1-3-N-acetylgalactosaminyltransferase and alpha 1-3-galactosyltransferase)
- ACR (acrosin)
- ADAMTS13 (ADAM metallopeptidase with thrombospondin type 1 motif 13)
- ADM (adrenomedullin)
- AFP (alpha fetoprotein)
- AGER (advanced glycosylation end-product specific receptor)
- AHR (aryl hydrocarbon receptor)
- APCS (amyloid P component, serum)
- AQP1 (aquaporin 1 (Colton blood group))
- AQP2 (aquaporin 2)
- ARC (activity regulated cytoskeleton associated protein)
- BAD (BCL2 associated agonist of cell death)
- BID (BH3 interacting domain death agonist)
- BOLL (boule RNA binding protein)
- C2 (complement C2)
- C3 (complement C3)
- C4B (complement C4B (Chido/Rodgers blood group))
- C4BPA (complement component 4 binding protein alpha)
- C5 (complement C5)
- C6 (complement C6)
- C7 (complement C7)
- C9 (complement C9)
- CA2 (carbonic anhydrase 2)
- CAD (carbamoyl-phosphate synthetase 2, aspartate transcarbamylase, and dihydroorotase)
- CALCA (calcitonin related polypeptide alpha)
- CASP1 (caspase 1)
- CASP3 (caspase 3)
- CASP8 (caspase 8)
- CCL2 (C-C motif chemokine ligand 2)
- CCL3 (C-C motif chemokine ligand 3)
- CCL5 (C-C motif chemokine ligand 5)
- CCS (copper chaperone for superoxide dismutase)
- CD14 (CD14 molecule)
- CD4 (CD4 molecule)
- CD44 (CD44 molecule (IN blood group))
- CD46 (CD46 molecule)
- CHIA (chitinase acidic)
- CIC (capicua transcriptional repressor)
- CLPB (ClpB family mitochondrial disaggregase)
- CRP (C-reactive protein)
- CSK (C-terminal Src kinase)
- CXCL10 (C-X-C motif chemokine ligand 10)
- CXCL2 (C-X-C motif chemokine ligand 2)
- CXCL8 (C-X-C motif chemokine ligand 8)
- CXCL9 (C-X-C motif chemokine ligand 9)
- DMBT1 (deleted in malignant brain tumors 1)
- DPT (dermatopontin)
- DSE (dermatan sulfate epimerase)
- DSP (desmoplakin)
- DST (dystonin)
- EGFR (epidermal growth factor receptor)
- ENDOG (endonuclease G)
- EYS (EGF-like photoreceptor maintenance factor)
- FADD (Fas associated via death domain)
- FAS (Fas cell surface death receptor)
- FES (FES proto-oncogene, tyrosine kinase)
- FH (fumarate hydratase)
- FRY (FRY microtubule binding protein)
- G6PD (glucose-6-phosphate dehydrogenase)
- GALE (UDP-galactose-4-epimerase)
- GAN (gigaxonin)
- GEM (GTP binding protein overexpressed in skeletal muscle)
- GHSR (growth hormone secretagogue receptor)
- HADH (hydroxyacyl-CoA dehydrogenase)
- HAP1 (huntingtin associated protein 1)
- HLA-A (major histocompatibility complex, class I, A)
- HLA-DRB1 (major histocompatibility complex, class II, DR beta 1)
- HP (haptoglobin)
- ICAM1 (intercellular adhesion molecule 1)
- IK (IK cytokine)
- IL10 (interleukin 10)
- IL18 (interleukin 18)
- IL6 (interleukin 6)
- INA (internexin neuronal intermediate filament protein alpha)
- ITCH (itchy E3 ubiquitin protein ligase)
- IVD (isovaleryl-CoA dehydrogenase)
- KIT (KIT proto-oncogene, receptor tyrosine kinase)
- KY (kyphoscoliosis peptidase)
- LAT (linker for activation of T cells)
- LCN2 (lipocalin 2)
- LEP (leptin)
- LTB (lymphotoxin beta)
- MAF (MAF bZIP transcription factor)
- MAG (myelin associated glycoprotein)
- MAL (mal, T cell differentiation protein (MAL blood group))
- MANEA (mannosidase endo-alpha)
- MARCO (macrophage receptor with collagenous structure)
- MARS1 (methionyl-tRNA synthetase 1)
- MCAT (malonyl-CoA-acyl carrier protein transacylase)
- MIA (MIA SH3 domain containing)
- MIP (major intrinsic protein of lens fiber)
- MSC (musculin)
- MSN (moesin)
- MYD88 (MYD88 innate immune signal transduction adaptor)
- NLRP3 (NLR family pyrin domain containing 3)
- NOS2 (nitric oxide synthase 2)
- NRL (neural retina leucine zipper)
- OMP (olfactory marker protein)
- OSCAR (osteoclast associated Ig-like receptor)
- PALM (paralemmin)
- PAM (peptidylglycine alpha-amidating monooxygenase)
- PI3 (peptidase inhibitor 3)
- PIP (prolactin induced protein)
- PLG (plasminogen)
- POLE (DNA polymerase epsilon, catalytic subunit)
- POLL (DNA polymerase lambda)
- POMC (proopiomelanocortin)
- PON1 (paraoxonase 1)
- PTMS (parathymosin)
- RAN (RAN, member RAS oncogene family)
- REN (renin)
- RIDA (reactive intermediate imine deaminase A)
- RRH (retinal pigment epithelium-derived rhodopsin homolog)
- SARS1 (seryl-tRNA synthetase 1)
- SLC12A1 (solute carrier family 12 member 1)
- SMPD1 (sphingomyelin phosphodiesterase 1)
- SP2 (Sp2 transcription factor)
- SPR (sepiapterin reductase)
- SRI (sorcin)
- SRL (sarcalumenin)
- STAR (steroidogenic acute regulatory protein)
- STS (steroid sulfatase)
- TANK (TRAF family member associated NFKB activator)
- TAT (tyrosine aminotransferase)
- TECR (trans-2,3-enoyl-CoA reductase)
- TEK (TEK receptor tyrosine kinase)
- TF (transferrin)
- TG (thyroglobulin)
- TGFB1 (transforming growth factor beta 1)
- TLR1 (toll like receptor 1)
- TLR2 (toll like receptor 2)
- TLR4 (toll like receptor 4)
- TNF (tumor necrosis factor)
- TOP2A (DNA topoisomerase II alpha)
- TPR (translocated promoter region, nuclear basket protein)
- TTPA (alpha tocopherol transfer protein)
- TYR (tyrosinase)
- VWF (von Willebrand factor)

Gene list: Leptospirosis
